preeclampsia, dataset: 8nbnb
Homo sapiens, Enrichr library Enrichr Users Contributed Lists 2020

Set type: gene lists contributed by users
Resource: https://maayanlab.cloud/Enrichr

Genes (76):
SYT15, MORN4, TRAPPC13, CACNA1C, HOXD8, SIL1, EMP3, HLA-DRB1, NR1D1, ATP2B2, BLOC1S4, LTB, KANK3, CTSF, SLC4A2, AFTPH, PIM1, FBXO30, ZDBF2, UQCRC2, CHRM5, MAGEB16, MRPS22, PRSS2, ANKRD61,
CX3CL1, MLLT11, KLK1, PRSS1, DAZL, EMILIN1, PRSS3, DAZ2, SPINK5, LRFN4, AFAP1L1, NOMO2, SEMA4C, NFIL3, WDFY2, DERL3, MAP1LC3B2, DGCR2, ASB11, OR4P4, ENKUR, DYNC1LI1, NOMO3, PRSS3P2, DMXL2,
CACFD1, LRRC43, RPS12, MAP1LC3B, MTX1, CAMKMT, FREM2, CPB1, SYNGR4, KL, SPATA20, ORAI2, CNPY4, HLA-DRB4, HLA-DRB5, HLA-DRB3, PITPNM3, DAZ1, SYT15B, DAZ4, CXCL13, PHOX2B, DAZ3, CCM2L, NOMO1,
ENPP1
